# chr1 1296110 1339708

Organism: Homo sapiens
Source: miEAA, miRBase Cluster precursor

microRNAs (3):
hsa-mir-6726, hsa-mir-6727, hsa-mir-6808
